Organism: Homo sapiens
Source: Human Reference Atlas ASCT+B tables
Organ: allen brain
References: https://doi.org/10.64898/2025.12.15.694535

Gene markers (2):
- LINC01956 (long independently transcribed non-coding RNA 1956)
- SLC18A2 (solute carrier family 18 member A2)

Cell type: SN SOX6 Dopa, allen brain
Located in: substantia nigra
